Relations of Homo sapiens TSNARE1 in curated interaction databases, through Pathway Commons

TSNARE1 interacts with APOD (IntAct/BioGRID) [PMID 28514442, 33961781]; CASQ2 (IntAct/BioGRID) [PMID 26186194, 28514442, 33961781]; CD79A (IntAct/BioGRID) [PMID 32296183]; CNIH4 (IntAct/BioGRID) [PMID 32296183]; CYB561 (IntAct/BioGRID) [PMID 32296183]; DYNLL1 (IntAct/BioGRID) [PMID 32296183]; EBP (IntAct/BioGRID) [PMID 32296183]; ELOVL4 (IntAct/BioGRID) [PMID 32296183]; ELOVL5 (IntAct/BioGRID) [PMID 32296183]; GPR152 (IntAct/BioGRID) [PMID 32296183]; HNRNPL (BioGRID) [PMID 28611215]; JAGN1 (IntAct/BioGRID) [PMID 32296183]; LEPROTL1 (IntAct/BioGRID) [PMID 32296183]; LMNA (BioGRID) [PMID 24623722]; MFSD14B (IntAct/BioGRID) [PMID 32296183]; NDE1 (IntAct/BioGRID) [PMID 26186194, 28514442, 33961781]; REEP4 (IntAct/BioGRID) [PMID 32296183]; RETREG3 (IntAct/BioGRID) [PMID 32296183]; RIGI (BioGRID) [PMID 32513696]; S100A2 (BioGRID) [PMID 33961781]; SDC2 (BioGRID) [PMID 33961781]; SEC11C (IntAct/BioGRID) [PMID 32296183]; SLC10A6 (IntAct/BioGRID) [PMID 32296183]; SLC35C2 (IntAct/BioGRID) [PMID 32296183]; SNAP29 (IntAct/BioGRID) [PMID 26186194, 32296183, 33961781].
TSNARE1 interacts with STX1A (IntAct/BioGRID) [PMID 32296183]; TM4SF19 (IntAct/BioGRID) [PMID 32296183]; TMEM229B (IntAct/BioGRID) [PMID 32296183]; TMEM51 (IntAct/BioGRID) [PMID 32296183]; TMEM86B (IntAct/BioGRID) [PMID 32296183]; TMX2 (IntAct/BioGRID) [PMID 32296183]; TOP3B (BioGRID) [PMID 35748872]; VEZT (BioGRID) [PMID 32296183]; YIPF4 (IntAct/BioGRID) [PMID 32296183]; ZDHHC15 (IntAct/BioGRID) [PMID 32296183].